Organism: Homo sapiens
Source: Rat Genome Database disease ontology annotations
Evidence codes: IAGP association of genotype and phenotype

Genes annotated directly (1):
- TTLL5 (tubulin tyrosine ligase like 5): IAGP from ClinVar; IAGP from OMIM; IAGP from ClinVar PMID:24791901; 2 more

Disease: cone-rod dystrophy 19
A cone-rod dystrophy that has material basis in homozygous or compound heterozygous mutation in the TTLL5 gene on chromosome 14q24.
Identifier: DOID:0111025
Synonyms: CORD19; TTLL5-RELATED CONDITION; TTLL5-RELATED DISORDERS
Parent terms: is a cone-rod dystrophy; is a retinitis pigmentosa
